Organism: Homo sapiens
Source: GTRD 20.06 (part 5 of 17)
Method: at least one ChIP-seq meta-cluster of the factor in the promoter, -1000 to +100 bp from the transcription start site

Bound genes, continued:
ENSG00000203761, ENSG00000203804, ENSG00000203825, ENSG00000204003, ENSG00000204011, ENSG00000204031, ENSG00000204053, ENSG00000204055, ENSG00000204060, ENSG00000204071, ENSG00000204121, ENSG00000204183, ENSG00000204188, ENSG00000204194, ENSG00000204196, ENSG00000204253, ENSG00000204293, ENSG00000204352, ENSG00000204365, ENSG00000204399, ENSG00000204403, ENSG00000204422, ENSG00000204429, ENSG00000204434, ENSG00000204528,
ENSG00000204529, ENSG00000204584, ENSG00000204662, ENSG00000204670, ENSG00000204685, ENSG00000204709, ENSG00000204787, ENSG00000204791, ENSG00000204860, ENSG00000204872, ENSG00000204894, ENSG00000204904, ENSG00000204933, ENSG00000205018, ENSG00000205056, ENSG00000205100, ENSG00000205105, ENSG00000205312, ENSG00000205360, ENSG00000205361, ENSG00000205414, ENSG00000205424, ENSG00000205464, ENSG00000205488, ENSG00000205534,
ENSG00000205579, ENSG00000205596, ENSG00000205622, ENSG00000205625, ENSG00000205682, ENSG00000205716, ENSG00000205754, ENSG00000205794, ENSG00000205822, ENSG00000205955, ENSG00000205971, ENSG00000206090, ENSG00000206120, ENSG00000206144, ENSG00000206145, ENSG00000206168, ENSG00000206417, ENSG00000206549, ENSG00000206828, ENSG00000206832, ENSG00000206976, ENSG00000211513, ENSG00000211678, ENSG00000211808, ENSG00000211829,
ENSG00000212127, ENSG00000212163, ENSG00000212395, ENSG00000212397, ENSG00000212528, ENSG00000212541, ENSG00000212555, ENSG00000212572, ENSG00000212717, ENSG00000212743, ENSG00000212769, ENSG00000212789, ENSG00000212961, ENSG00000212978, ENSG00000212994, ENSG00000213003, ENSG00000213018, ENSG00000213025, ENSG00000213028, ENSG00000213032, ENSG00000213033, ENSG00000213036, ENSG00000213045, ENSG00000213046, ENSG00000213050,
ENSG00000213060, ENSG00000213061, ENSG00000213069, ENSG00000213073, ENSG00000213076, ENSG00000213078, ENSG00000213080, ENSG00000213082, ENSG00000213087, ENSG00000213089, ENSG00000213091, ENSG00000213104, ENSG00000213108, ENSG00000213110, ENSG00000213117, ENSG00000213120, ENSG00000213122, ENSG00000213126, ENSG00000213133, ENSG00000213148, ENSG00000213149, ENSG00000213150, ENSG00000213159, ENSG00000213160, ENSG00000213172,
ENSG00000213174, ENSG00000213178, ENSG00000213184, ENSG00000213201, ENSG00000213204, ENSG00000213205, ENSG00000213209, ENSG00000213210, ENSG00000213216, ENSG00000213228, ENSG00000213232, ENSG00000213236, ENSG00000213237, ENSG00000213247, ENSG00000213250, ENSG00000213262, ENSG00000213264, ENSG00000213277, ENSG00000213279, ENSG00000213295, ENSG00000213297, ENSG00000213300, ENSG00000213301, ENSG00000213303, ENSG00000213310,
ENSG00000213328, ENSG00000213331, ENSG00000213332, ENSG00000213344, ENSG00000213355, ENSG00000213362, ENSG00000213368, ENSG00000213370, ENSG00000213376, ENSG00000213383, ENSG00000213391, ENSG00000213393, ENSG00000213409, ENSG00000213430, ENSG00000213434, ENSG00000213438, ENSG00000213443, ENSG00000213449, ENSG00000213450, ENSG00000213452, ENSG00000213453, ENSG00000213461, ENSG00000213486, ENSG00000213488, ENSG00000213489,
ENSG00000213509, ENSG00000213513, ENSG00000213522, ENSG00000213525, ENSG00000213526, ENSG00000213530, ENSG00000213539, ENSG00000213549, ENSG00000213560, ENSG00000213561, ENSG00000213568, ENSG00000213569, ENSG00000213574, ENSG00000213579, ENSG00000213594, ENSG00000213601, ENSG00000213604, ENSG00000213605, ENSG00000213606, ENSG00000213608, ENSG00000213612, ENSG00000213630, ENSG00000213642, ENSG00000213644, ENSG00000213645,
ENSG00000213650, ENSG00000213653, ENSG00000213667, ENSG00000213673, ENSG00000213697, ENSG00000213701, ENSG00000213703, ENSG00000213711, ENSG00000213730, ENSG00000213731, ENSG00000213735, ENSG00000213740, ENSG00000213747, ENSG00000213755, ENSG00000213761, ENSG00000213770, ENSG00000213772, ENSG00000213778, ENSG00000213783, ENSG00000213785, ENSG00000213786, ENSG00000213790, ENSG00000213816, ENSG00000213839, ENSG00000213856,
ENSG00000213857, ENSG00000213866, ENSG00000213871, ENSG00000213872, ENSG00000213875, ENSG00000213877, ENSG00000213881, ENSG00000213882, ENSG00000213885, ENSG00000213888, ENSG00000213904, ENSG00000213946, ENSG00000213959, ENSG00000213962, ENSG00000213964, ENSG00000213987, ENSG00000213997, ENSG00000213999, ENSG00000214009, ENSG00000214018, ENSG00000214031, ENSG00000214041, ENSG00000214045, ENSG00000214051, ENSG00000214067,
ENSG00000214077, ENSG00000214106, ENSG00000214111, ENSG00000214121, ENSG00000214132, ENSG00000214141, ENSG00000214145, ENSG00000214161, ENSG00000214189, ENSG00000214190, ENSG00000214199, ENSG00000214204, ENSG00000214210, ENSG00000214222, ENSG00000214223, ENSG00000214265, ENSG00000214266, ENSG00000214269, ENSG00000214273, ENSG00000214283, ENSG00000214286, ENSG00000214288, ENSG00000214289, ENSG00000214297, ENSG00000214298,
ENSG00000214301, ENSG00000214318, ENSG00000214321, ENSG00000214322, ENSG00000214330, ENSG00000214347, ENSG00000214369, ENSG00000214380, ENSG00000214405, ENSG00000214433, ENSG00000214439, ENSG00000214455, ENSG00000214460, ENSG00000214525, ENSG00000214533, ENSG00000214546, ENSG00000214549, ENSG00000214559, ENSG00000214578, ENSG00000214581, ENSG00000214584, ENSG00000214593, ENSG00000214646, ENSG00000214657, ENSG00000214669,
ENSG00000214684, ENSG00000214727, ENSG00000214743, ENSG00000214759, ENSG00000214761, ENSG00000214772, ENSG00000214776, ENSG00000214796, ENSG00000214812, ENSG00000214815, ENSG00000214820, ENSG00000214821, ENSG00000214825, ENSG00000214826, ENSG00000214857, ENSG00000214867, ENSG00000214869, ENSG00000214875, ENSG00000214883, ENSG00000214886, ENSG00000214888, ENSG00000214890, ENSG00000214900, ENSG00000214975, ENSG00000214999,
ENSG00000215002, ENSG00000215004, ENSG00000215006, ENSG00000215007, ENSG00000215034, ENSG00000215067, ENSG00000215094, ENSG00000215096, ENSG00000215102, ENSG00000215105, ENSG00000215110, ENSG00000215117, ENSG00000215146, ENSG00000215154, ENSG00000215156, ENSG00000215158, ENSG00000215165, ENSG00000215177, ENSG00000215179, ENSG00000215184, ENSG00000215198, ENSG00000215199, ENSG00000215210, ENSG00000215221, ENSG00000215237,
ENSG00000215270, ENSG00000215284, ENSG00000215286, ENSG00000215288, ENSG00000215296, ENSG00000215311, ENSG00000215317, ENSG00000215319, ENSG00000215326, ENSG00000215349, ENSG00000215351, ENSG00000215353, ENSG00000215367, ENSG00000215368, ENSG00000215369, ENSG00000215380, ENSG00000215398, ENSG00000215409, ENSG00000215440, ENSG00000215447, ENSG00000215448, ENSG00000215452, ENSG00000215464, ENSG00000215477, ENSG00000215478,
ENSG00000215480, ENSG00000215482, ENSG00000215483, ENSG00000215486, ENSG00000215492, ENSG00000215493, ENSG00000215512, ENSG00000215546, ENSG00000215562, ENSG00000215567, ENSG00000215571, ENSG00000215720, ENSG00000215734, ENSG00000215765, ENSG00000215790, ENSG00000215800, ENSG00000215802, ENSG00000215811, ENSG00000215812, ENSG00000215838, ENSG00000215840, ENSG00000215846, ENSG00000215864, ENSG00000215871, ENSG00000215878,
ENSG00000215900, ENSG00000215905, ENSG00000215909, ENSG00000216316, ENSG00000216324, ENSG00000216331, ENSG00000216347, ENSG00000216364, ENSG00000216378, ENSG00000216412, ENSG00000216425, ENSG00000216439, ENSG00000216519, ENSG00000216523, ENSG00000216560, ENSG00000216621, ENSG00000216624, ENSG00000216657, ENSG00000216676, ENSG00000216687, ENSG00000216710, ENSG00000216721, ENSG00000216740, ENSG00000216753, ENSG00000216775,
ENSG00000216781, ENSG00000216811, ENSG00000216813, ENSG00000216835, ENSG00000216859, ENSG00000216867, ENSG00000216906, ENSG00000216913, ENSG00000217027, ENSG00000217041, ENSG00000217078, ENSG00000217085, ENSG00000217094, ENSG00000217120, ENSG00000217159, ENSG00000217241, ENSG00000217272, ENSG00000217314, ENSG00000217330, ENSG00000217331, ENSG00000217372, ENSG00000217404, ENSG00000217408, ENSG00000217488, ENSG00000217495,
ENSG00000217527, ENSG00000217539, ENSG00000217557, ENSG00000217585, ENSG00000217612, ENSG00000217624, ENSG00000217643, ENSG00000217680, ENSG00000217686, ENSG00000217746, ENSG00000217769, ENSG00000217776, ENSG00000217783, ENSG00000217786, ENSG00000217801, ENSG00000217805, ENSG00000217824, ENSG00000217825, ENSG00000217862, ENSG00000217897, ENSG00000217950, ENSG00000218018, ENSG00000218027, ENSG00000218048, ENSG00000218125,
ENSG00000218143, ENSG00000218173, ENSG00000218180, ENSG00000218187, ENSG00000218189, ENSG00000218198, ENSG00000218213, ENSG00000218226, ENSG00000218274, ENSG00000218283, ENSG00000218363, ENSG00000218428, ENSG00000218483, ENSG00000218502, ENSG00000218536, ENSG00000218537, ENSG00000218574, ENSG00000218586, ENSG00000218596, ENSG00000218617, ENSG00000218672, ENSG00000218676, ENSG00000218682, ENSG00000218698, ENSG00000218713,
ENSG00000218749, ENSG00000218757, ENSG00000218772, ENSG00000218803, ENSG00000218890, ENSG00000218976, ENSG00000218980, ENSG00000218986, ENSG00000218996, ENSG00000219027, ENSG00000219085, ENSG00000219088, ENSG00000219095, ENSG00000219150, ENSG00000219159, ENSG00000219163, ENSG00000219186, ENSG00000219190, ENSG00000219222, ENSG00000219262, ENSG00000219273, ENSG00000219280, ENSG00000219294, ENSG00000219298, ENSG00000219314,
ENSG00000219387, ENSG00000219391, ENSG00000219392, ENSG00000219433, ENSG00000219453, ENSG00000219487, ENSG00000219491, ENSG00000219507, ENSG00000219549, ENSG00000219553, ENSG00000219575, ENSG00000219608, ENSG00000219619, ENSG00000219681, ENSG00000219700, ENSG00000219702, ENSG00000219703, ENSG00000219747, ENSG00000219784, ENSG00000219790, ENSG00000219797, ENSG00000219806, ENSG00000219807, ENSG00000219870, ENSG00000219891,
ENSG00000219926, ENSG00000219928, ENSG00000219992, ENSG00000219993, ENSG00000220076, ENSG00000220125, ENSG00000220139, ENSG00000220240, ENSG00000220343, ENSG00000220347, ENSG00000220378, ENSG00000220412, ENSG00000220483, ENSG00000220505, ENSG00000220540, ENSG00000220541, ENSG00000220583, ENSG00000220585, ENSG00000220635, ENSG00000220643, ENSG00000220660, ENSG00000220666, ENSG00000220695, ENSG00000220725, ENSG00000220730,
ENSG00000220734, ENSG00000220739, ENSG00000220745, ENSG00000220748, ENSG00000220758, ENSG00000220804, ENSG00000220871, ENSG00000220884, ENSG00000220913, ENSG00000220924, ENSG00000220925, ENSG00000220960, ENSG00000221042, ENSG00000221184, ENSG00000221406, ENSG00000221571, ENSG00000221753, ENSG00000221857, ENSG00000221879, ENSG00000221891, ENSG00000221930, ENSG00000221990, ENSG00000222005, ENSG00000222024, ENSG00000222386,
ENSG00000222439, ENSG00000222448, ENSG00000222460, ENSG00000222604, ENSG00000222693, ENSG00000222744, ENSG00000222895, ENSG00000222974, ENSG00000223012, ENSG00000223039, ENSG00000223117, ENSG00000223299, ENSG00000223313, ENSG00000223349, ENSG00000223353, ENSG00000223377, ENSG00000223391, ENSG00000223393, ENSG00000223396, ENSG00000223398, ENSG00000223401, ENSG00000223403, ENSG00000223416, ENSG00000223419, ENSG00000223427,
ENSG00000223433, ENSG00000223436, ENSG00000223452, ENSG00000223455, ENSG00000223457, ENSG00000223458, ENSG00000223470, ENSG00000223473, ENSG00000223475, ENSG00000223476, ENSG00000223478, ENSG00000223479, ENSG00000223485, ENSG00000223488, ENSG00000223495, ENSG00000223498, ENSG00000223503, ENSG00000223505, ENSG00000223506, ENSG00000223508, ENSG00000223511, ENSG00000223513, ENSG00000223519, ENSG00000223528, ENSG00000223538,
ENSG00000223539, ENSG00000223544, ENSG00000223546, ENSG00000223559, ENSG00000223562, ENSG00000223586, ENSG00000223589, ENSG00000223592, ENSG00000223595, ENSG00000223599, ENSG00000223612, ENSG00000223617, ENSG00000223621, ENSG00000223631, ENSG00000223635, ENSG00000223646, ENSG00000223650, ENSG00000223653, ENSG00000223657, ENSG00000223669, ENSG00000223679, ENSG00000223688, ENSG00000223721, ENSG00000223723, ENSG00000223725,
ENSG00000223734, ENSG00000223741, ENSG00000223745, ENSG00000223749, ENSG00000223751, ENSG00000223768, ENSG00000223774, ENSG00000223777, ENSG00000223791, ENSG00000223797, ENSG00000223799, ENSG00000223812, ENSG00000223813, ENSG00000223815, ENSG00000223825, ENSG00000223831, ENSG00000223836, ENSG00000223838, ENSG00000223843, ENSG00000223847, ENSG00000223849, ENSG00000223864, ENSG00000223866, ENSG00000223867, ENSG00000223869,
ENSG00000223873, ENSG00000223874, ENSG00000223878, ENSG00000223880, ENSG00000223890, ENSG00000223896, ENSG00000223897, ENSG00000223899, ENSG00000223908, ENSG00000223910, ENSG00000223920, ENSG00000223935, ENSG00000223951, ENSG00000223965, ENSG00000223968, ENSG00000223973, ENSG00000223986, ENSG00000224001, ENSG00000224014, ENSG00000224032, ENSG00000224040, ENSG00000224043, ENSG00000224054, ENSG00000224063, ENSG00000224066,
ENSG00000224067, ENSG00000224069, ENSG00000224078, ENSG00000224079, ENSG00000224080, ENSG00000224086, ENSG00000224087, ENSG00000224092, ENSG00000224093, ENSG00000224094, ENSG00000224097, ENSG00000224110, ENSG00000224121, ENSG00000224126, ENSG00000224128, ENSG00000224134, ENSG00000224136, ENSG00000224144, ENSG00000224149, ENSG00000224155, ENSG00000224157, ENSG00000224159, ENSG00000224162, ENSG00000224167, ENSG00000224172,
ENSG00000224185, ENSG00000224187, ENSG00000224195, ENSG00000224204, ENSG00000224207, ENSG00000224208, ENSG00000224217, ENSG00000224220, ENSG00000224224, ENSG00000224232, ENSG00000224235, ENSG00000224237, ENSG00000224238, ENSG00000224252, ENSG00000224260, ENSG00000224277, ENSG00000224301, ENSG00000224307, ENSG00000224309, ENSG00000224311, ENSG00000224312, ENSG00000224318, ENSG00000224321, ENSG00000224322, ENSG00000224323,
ENSG00000224331, ENSG00000224333, ENSG00000224334, ENSG00000224337, ENSG00000224339, ENSG00000224341, ENSG00000224344, ENSG00000224352, ENSG00000224358, ENSG00000224361, ENSG00000224366, ENSG00000224367, ENSG00000224407, ENSG00000224410, ENSG00000224411, ENSG00000224412, ENSG00000224415, ENSG00000224416, ENSG00000224418, ENSG00000224425, ENSG00000224426, ENSG00000224430, ENSG00000224431, ENSG00000224436, ENSG00000224441,
ENSG00000224448, ENSG00000224452, ENSG00000224458, ENSG00000224460, ENSG00000224463, ENSG00000224465, ENSG00000224466, ENSG00000224467, ENSG00000224471, ENSG00000224479, ENSG00000224482, ENSG00000224486, ENSG00000224493, ENSG00000224497, ENSG00000224505, ENSG00000224535, ENSG00000224539, ENSG00000224550, ENSG00000224553, ENSG00000224555, ENSG00000224556, ENSG00000224563, ENSG00000224565, ENSG00000224566, ENSG00000224579,
ENSG00000224584, ENSG00000224585, ENSG00000224602, ENSG00000224604, ENSG00000224614, ENSG00000224616, ENSG00000224620, ENSG00000224632, ENSG00000224637, ENSG00000224647, ENSG00000224653, ENSG00000224656, ENSG00000224666, ENSG00000224669, ENSG00000224671, ENSG00000224677, ENSG00000224680, ENSG00000224685, ENSG00000224689, ENSG00000224700, ENSG00000224711, ENSG00000224713, ENSG00000224723, ENSG00000224727, ENSG00000224728,
ENSG00000224730, ENSG00000224751, ENSG00000224758, ENSG00000224760, ENSG00000224761, ENSG00000224769, ENSG00000224771, ENSG00000224776, ENSG00000224786, ENSG00000224795, ENSG00000224806, ENSG00000224807, ENSG00000224815, ENSG00000224822, ENSG00000224829, ENSG00000224836, ENSG00000224839, ENSG00000224856, ENSG00000224857, ENSG00000224861, ENSG00000224864, ENSG00000224885, ENSG00000224886, ENSG00000224887, ENSG00000224888,
ENSG00000224896, ENSG00000224897, ENSG00000224908, ENSG00000224911, ENSG00000224916, ENSG00000224920, ENSG00000224933, ENSG00000224936, ENSG00000224943, ENSG00000224944, ENSG00000224962, ENSG00000224967, ENSG00000224968, ENSG00000224971, ENSG00000224987, ENSG00000224988, ENSG00000225008, ENSG00000225014, ENSG00000225026, ENSG00000225027, ENSG00000225028, ENSG00000225039, ENSG00000225046, ENSG00000225053, ENSG00000225067,
ENSG00000225076, ENSG00000225078, ENSG00000225082, ENSG00000225094, ENSG00000225098, ENSG00000225099, ENSG00000225112, ENSG00000225122, ENSG00000225123, ENSG00000225126, ENSG00000225138, ENSG00000225142, ENSG00000225155, ENSG00000225156, ENSG00000225169, ENSG00000225170, ENSG00000225173, ENSG00000225176, ENSG00000225183, ENSG00000225194, ENSG00000225205, ENSG00000225216, ENSG00000225221, ENSG00000225226, ENSG00000225240,
ENSG00000225244, ENSG00000225249, ENSG00000225259, ENSG00000225264, ENSG00000225275, ENSG00000225282, ENSG00000225292, ENSG00000225293, ENSG00000225297, ENSG00000225302, ENSG00000225329, ENSG00000225333, ENSG00000225336, ENSG00000225345, ENSG00000225347, ENSG00000225355, ENSG00000225356, ENSG00000225358, ENSG00000225360, ENSG00000225365, ENSG00000225370, ENSG00000225371, ENSG00000225384, ENSG00000225386, ENSG00000225392,
ENSG00000225398, ENSG00000225400, ENSG00000225401, ENSG00000225402, ENSG00000225407, ENSG00000225415, ENSG00000225416, ENSG00000225422, ENSG00000225442, ENSG00000225446, ENSG00000225447, ENSG00000225473, ENSG00000225486, ENSG00000225496, ENSG00000225505, ENSG00000225506, ENSG00000225507, ENSG00000225510, ENSG00000225511, ENSG00000225513, ENSG00000225521, ENSG00000225522, ENSG00000225530, ENSG00000225531, ENSG00000225549,
ENSG00000225552, ENSG00000225558, ENSG00000225574, ENSG00000225580, ENSG00000225582, ENSG00000225585, ENSG00000225591, ENSG00000225594, ENSG00000225613, ENSG00000225638, ENSG00000225639, ENSG00000225640, ENSG00000225642, ENSG00000225650, ENSG00000225652, ENSG00000225661, ENSG00000225664, ENSG00000225670, ENSG00000225671, ENSG00000225675, ENSG00000225678, ENSG00000225689, ENSG00000225690, ENSG00000225695, ENSG00000225701,
ENSG00000225711, ENSG00000225712, ENSG00000225715, ENSG00000225719, ENSG00000225726, ENSG00000225727, ENSG00000225728, ENSG00000225730, ENSG00000225739, ENSG00000225741, ENSG00000225742, ENSG00000225745, ENSG00000225746, ENSG00000225755, ENSG00000225760, ENSG00000225762, ENSG00000225770, ENSG00000225774, ENSG00000225779, ENSG00000225795, ENSG00000225797, ENSG00000225806, ENSG00000225807, ENSG00000225808, ENSG00000225811,
ENSG00000225813, ENSG00000225814, ENSG00000225816, ENSG00000225827, ENSG00000225832, ENSG00000225839, ENSG00000225850, ENSG00000225857, ENSG00000225858, ENSG00000225864, ENSG00000225869, ENSG00000225870, ENSG00000225871, ENSG00000225879, ENSG00000225880, ENSG00000225885, ENSG00000225898, ENSG00000225900, ENSG00000225904, ENSG00000225905, ENSG00000225906, ENSG00000225914, ENSG00000225920, ENSG00000225925, ENSG00000225928,
ENSG00000225938, ENSG00000225947, ENSG00000225964, ENSG00000225969, ENSG00000225975, ENSG00000225978, ENSG00000225979, ENSG00000225981, ENSG00000225992, ENSG00000226007, ENSG00000226013, ENSG00000226014, ENSG00000226025, ENSG00000226028, ENSG00000226032, ENSG00000226036, ENSG00000226040, ENSG00000226041, ENSG00000226042, ENSG00000226043, ENSG00000226046, ENSG00000226048, ENSG00000226054, ENSG00000226055, ENSG00000226056,
ENSG00000226057, ENSG00000226059, ENSG00000226061, ENSG00000226074, ENSG00000226085, ENSG00000226098, ENSG00000226121, ENSG00000226131, ENSG00000226133, ENSG00000226142, ENSG00000226147, ENSG00000226149, ENSG00000226160, ENSG00000226166, ENSG00000226183, ENSG00000226188, ENSG00000226193, ENSG00000226199, ENSG00000226200, ENSG00000226205, ENSG00000226211, ENSG00000226212, ENSG00000226220, ENSG00000226226, ENSG00000226229,
ENSG00000226230, ENSG00000226233, ENSG00000226239, ENSG00000226242, ENSG00000226243, ENSG00000226247, ENSG00000226253, ENSG00000226261, ENSG00000226268, ENSG00000226273, ENSG00000226284, ENSG00000226301, ENSG00000226314, ENSG00000226324, ENSG00000226329, ENSG00000226330, ENSG00000226338, ENSG00000226340, ENSG00000226352, ENSG00000226355, ENSG00000226364, ENSG00000226386, ENSG00000226389, ENSG00000226390, ENSG00000226396,
ENSG00000226400, ENSG00000226405, ENSG00000226412, ENSG00000226415, ENSG00000226419, ENSG00000226420, ENSG00000226425, ENSG00000226427, ENSG00000226432, ENSG00000226435, ENSG00000226440, ENSG00000226441, ENSG00000226443, ENSG00000226445, ENSG00000226465, ENSG00000226466, ENSG00000226468, ENSG00000226472, ENSG00000226473, ENSG00000226477, ENSG00000226486, ENSG00000226507, ENSG00000226510, ENSG00000226519, ENSG00000226523,
ENSG00000226535, ENSG00000226540, ENSG00000226543, ENSG00000226549, ENSG00000226553, ENSG00000226557, ENSG00000226558, ENSG00000226565, ENSG00000226570, ENSG00000226580, ENSG00000226592, ENSG00000226608, ENSG00000226632, ENSG00000226644, ENSG00000226652, ENSG00000226658, ENSG00000226659, ENSG00000226664, ENSG00000226666, ENSG00000226668, ENSG00000226670, ENSG00000226683, ENSG00000226693, ENSG00000226701, ENSG00000226702,
ENSG00000226723, ENSG00000226744, ENSG00000226745, ENSG00000226747, ENSG00000226753, ENSG00000226756, ENSG00000226766, ENSG00000226767, ENSG00000226779, ENSG00000226781, ENSG00000226783, ENSG00000226789, ENSG00000226790, ENSG00000226801, ENSG00000226803, ENSG00000226808, ENSG00000226819, ENSG00000226822, ENSG00000226825, ENSG00000226840, ENSG00000226853, ENSG00000226856, ENSG00000226859, ENSG00000226864, ENSG00000226870,
ENSG00000226875, ENSG00000226878, ENSG00000226881, ENSG00000226886, ENSG00000226900, ENSG00000226912, ENSG00000226930, ENSG00000226933, ENSG00000226938, ENSG00000226942, ENSG00000226944, ENSG00000226945, ENSG00000226952, ENSG00000226954, ENSG00000226961, ENSG00000226962, ENSG00000226964, ENSG00000226965, ENSG00000226967, ENSG00000226968, ENSG00000226970, ENSG00000226972, ENSG00000226973, ENSG00000226976, ENSG00000226981,
ENSG00000226986, ENSG00000226987, ENSG00000226989, ENSG00000226999, ENSG00000227002, ENSG00000227004, ENSG00000227008, ENSG00000227009, ENSG00000227014, ENSG00000227015, ENSG00000227016, ENSG00000227028, ENSG00000227036, ENSG00000227038, ENSG00000227054, ENSG00000227062, ENSG00000227068, ENSG00000227072, ENSG00000227078, ENSG00000227080, ENSG00000227087, ENSG00000227097, ENSG00000227110, ENSG00000227118, ENSG00000227121,
ENSG00000227123, ENSG00000227133, ENSG00000227141, ENSG00000227159, ENSG00000227160, ENSG00000227175, ENSG00000227177, ENSG00000227179, ENSG00000227180, ENSG00000227181, ENSG00000227183, ENSG00000227195, ENSG00000227198, ENSG00000227201, ENSG00000227203, ENSG00000227205, ENSG00000227224, ENSG00000227227, ENSG00000227233, ENSG00000227236, ENSG00000227240, ENSG00000227241, ENSG00000227242, ENSG00000227243, ENSG00000227245,
ENSG00000227248, ENSG00000227254, ENSG00000227262, ENSG00000227291, ENSG00000227295, ENSG00000227307, ENSG00000227313, ENSG00000227330, ENSG00000227352, ENSG00000227358, ENSG00000227363, ENSG00000227368, ENSG00000227370, ENSG00000227371, ENSG00000227379, ENSG00000227383, ENSG00000227397, ENSG00000227398, ENSG00000227406, ENSG00000227416, ENSG00000227417, ENSG00000227425, ENSG00000227432, ENSG00000227434, ENSG00000227436,
ENSG00000227438, ENSG00000227440, ENSG00000227454, ENSG00000227482, ENSG00000227486, ENSG00000227487, ENSG00000227491, ENSG00000227492, ENSG00000227497, ENSG00000227508, ENSG00000227509, ENSG00000227513, ENSG00000227514, ENSG00000227515, ENSG00000227532, ENSG00000227537, ENSG00000227538, ENSG00000227540, ENSG00000227543, ENSG00000227573, ENSG00000227581, ENSG00000227585, ENSG00000227589, ENSG00000227604, ENSG00000227615,
ENSG00000227632, ENSG00000227634, ENSG00000227638, ENSG00000227644, ENSG00000227653, ENSG00000227660, ENSG00000227671, ENSG00000227682, ENSG00000227685, ENSG00000227702, ENSG00000227706, ENSG00000227709, ENSG00000227711, ENSG00000227713, ENSG00000227718, ENSG00000227722, ENSG00000227728, ENSG00000227738, ENSG00000227742, ENSG00000227747, ENSG00000227755, ENSG00000227765, ENSG00000227766, ENSG00000227773, ENSG00000227775,
ENSG00000227776, ENSG00000227779, ENSG00000227785, ENSG00000227790, ENSG00000227799, ENSG00000227803, ENSG00000227813, ENSG00000227814, ENSG00000227817, ENSG00000227832, ENSG00000227834, ENSG00000227835, ENSG00000227838, ENSG00000227842, ENSG00000227857, ENSG00000227864, ENSG00000227873, ENSG00000227882, ENSG00000227910, ENSG00000227925, ENSG00000227934, ENSG00000227938, ENSG00000227945, ENSG00000227946, ENSG00000227953,
ENSG00000227959, ENSG00000227962, ENSG00000227969, ENSG00000227986, ENSG00000228002, ENSG00000228007, ENSG00000228015, ENSG00000228020, ENSG00000228036, ENSG00000228037, ENSG00000228040, ENSG00000228043, ENSG00000228044, ENSG00000228050, ENSG00000228054, ENSG00000228055, ENSG00000228056, ENSG00000228065, ENSG00000228067, ENSG00000228074, ENSG00000228076, ENSG00000228078, ENSG00000228081, ENSG00000228082, ENSG00000228089,
ENSG00000228098, ENSG00000228108, ENSG00000228111, ENSG00000228125, ENSG00000228141, ENSG00000228144, ENSG00000228146, ENSG00000228154, ENSG00000228158, ENSG00000228161, ENSG00000228167, ENSG00000228174, ENSG00000228175, ENSG00000228184, ENSG00000228195, ENSG00000228196, ENSG00000228201, ENSG00000228209, ENSG00000228215, ENSG00000228217, ENSG00000228218, ENSG00000228234, ENSG00000228236, ENSG00000228238, ENSG00000228242,
ENSG00000228247, ENSG00000228252, ENSG00000228259, ENSG00000228261, ENSG00000228262, ENSG00000228265, ENSG00000228274, ENSG00000228275, ENSG00000228283, ENSG00000228286, ENSG00000228288, ENSG00000228289, ENSG00000228291, ENSG00000228292, ENSG00000228293, ENSG00000228295, ENSG00000228305, ENSG00000228312, ENSG00000228318, ENSG00000228322, ENSG00000228323, ENSG00000228327, ENSG00000228328, ENSG00000228330, ENSG00000228340,
ENSG00000228347, ENSG00000228348, ENSG00000228350, ENSG00000228360, ENSG00000228366, ENSG00000228372, ENSG00000228380, ENSG00000228393, ENSG00000228398, ENSG00000228404, ENSG00000228407, ENSG00000228420, ENSG00000228426, ENSG00000228430, ENSG00000228432, ENSG00000228437, ENSG00000228438, ENSG00000228446, ENSG00000228450, ENSG00000228453, ENSG00000228460, ENSG00000228466, ENSG00000228477, ENSG00000228481, ENSG00000228482,
ENSG00000228485, ENSG00000228499, ENSG00000228504, ENSG00000228506, ENSG00000228507, ENSG00000228510, ENSG00000228512, ENSG00000228519, ENSG00000228522, ENSG00000228525, ENSG00000228530, ENSG00000228532, ENSG00000228536, ENSG00000228547, ENSG00000228572, ENSG00000228585, ENSG00000228589, ENSG00000228590, ENSG00000228600, ENSG00000228601, ENSG00000228611, ENSG00000228612, ENSG00000228613, ENSG00000228616, ENSG00000228620,
ENSG00000228624, ENSG00000228626, ENSG00000228638, ENSG00000228643, ENSG00000228663, ENSG00000228665, ENSG00000228667, ENSG00000228683, ENSG00000228685, ENSG00000228687, ENSG00000228695, ENSG00000228700, ENSG00000228702, ENSG00000228704, ENSG00000228709, ENSG00000228737, ENSG00000228750, ENSG00000228755, ENSG00000228757, ENSG00000228770, ENSG00000228782, ENSG00000228791, ENSG00000228798, ENSG00000228799, ENSG00000228801,
ENSG00000228804, ENSG00000228806, ENSG00000228814, ENSG00000228816, ENSG00000228825, ENSG00000228829, ENSG00000228835, ENSG00000228837, ENSG00000228839, ENSG00000228847, ENSG00000228848, ENSG00000228855, ENSG00000228860, ENSG00000228903, ENSG00000228917, ENSG00000228918, ENSG00000228933, ENSG00000228935, ENSG00000228938, ENSG00000228941, ENSG00000228943, ENSG00000228948, ENSG00000228953, ENSG00000228956, ENSG00000228958,
ENSG00000228959, ENSG00000228962, ENSG00000228966, ENSG00000228976, ENSG00000228979, ENSG00000228982, ENSG00000228986, ENSG00000228998, ENSG00000229007, ENSG00000229013, ENSG00000229015, ENSG00000229016, ENSG00000229017, ENSG00000229020, ENSG00000229023, ENSG00000229032, ENSG00000229036, ENSG00000229037, ENSG00000229046, ENSG00000229048, ENSG00000229052, ENSG00000229060, ENSG00000229064, ENSG00000229068, ENSG00000229081

Factor: FOXA1 (forkhead box A1)
